abnormal CENP-A containing chromatin organization
Schizosaccharomyces pombe, PomBase single-locus phenotype annotations

A cellular process phenotype observed in the vegetative growth phase of the life cycle in which CENP-A-containing chromatin organization is abnormal.

Identifier: FYPO:0004308
Synonyms: abnormal CENP-A containing chromatin organisation; abnormal CENP-A containing chromatin organization during vegetative growth
Parent terms: is a abnormal chromatin organization during vegetative growth
Child terms with annotated genes: abnormal CENP-A containing chromatin assembly (25)

Genes whose perturbation gives this phenotype (8):
- cnp1 (centromere-specific histone H3 CENP-A): cnp1delta (deletion, gel electrophoresis) PMID:10864871
- mad2 (mitotic spindle checkpoint protein Mad2): mad2delta (deletion, Other) PMID:11882285
- mal2 (kinetochore protein mal2): mal2-1 (amino_acid_mutation, Not assayed or wild type, reporter gene assay) PMID:12242294
- mcl1 (DNA polymerase alpha accessory factor Mcl1): mcl1-101 (amino_acid_mutation, Not assayed or wild type, gel electrophoresis) PMID:18493607
- mis12 (MIS12/MIND complex Mis12): mis12-537 (amino_acid_mutation, Not assayed or wild type, microscopy) PMID:10398680
- mis4 (adherin Mis4): mis4-242 (amino_acid_mutation, Not assayed or wild type, Other) PMID:11882285
- mis6 (centromere connector protein mis6): mis6-302 (amino_acid_mutation, Not assayed or wild type, microscopy) PMID:10864871; mis6delta (deletion, gel electrophoresis) PMID:9230309
- sim4 (kinetochore protein sim4): sim4-193 (unknown, Not assayed or wild type, Electrophoretic mobility shift assay data) PMID:12719471

Further genes annotated to more specific terms (21):
hrp1, sfh1, rpt3, ams2, mis18, mis15, ccp1, mis14, pht1, mis17, pmt3, dbp7, scm3, cdc20, ies6, iec1, fft3, pol1, snf21, cut8, mis16
